Organism: Homo sapiens
Source: Enrichr library ARCHS4 TFs Coexp
Set type: genes whose expression correlates most with the named gene across public RNA-seq samples
Resource: http://amp.pharm.mssm.edu/archs4

Genes (299):
ABC7-42404400C24.1, AC008565.1, AC016712.1, AC073065.3, AC110926.4, AC156455.2, ACTR3C, ADAMTSL3, ADGRD2, AFG2A, AGO3, AL353898.1, AL365202.1, ALG11, ALG14, AMD1P4, ANKRD36B, AP002962.1, AP006285.1, AP006285.2, AP4S1, APOL4, ARHGAP42P4, ARL17B, ASB18,
ASB3, ASPA, BNIP3P37, C12orf43, C12orf60, C2orf81, C2orf92, C4orf36, C5AR2, CA5A, CATIP, CATSPERB, CATSPERG, CCDC122, CCDC144A, CCDC169, CCDC90B, CEACAM22P, CEP112, CEP43, CFAP221, CFAP69, CFAP74, CFAP92, CFAP97D1,
CLLU1, CLN5, CMB9-22P13.1, CRPPA, CRYBB2P1, CSTPP1, CTB-134H23.3, CTB-159G17.4, CTC-281F24.3, CTC-539A10.7, CTD-2521M24.4, CTD-2554C21.2, CYB5R5, CYP20A1, DAAM1, DISP2, DMAC2L, DRC8, EFCAB11, EML6, EPPIN, ETFBKMT, F2RL3, FAAP24, FAM221A,
FAM227A, FAM228B, FAM47E, FBXO36, FBXO48, FFAR4, FOXL2NB, GALR1, GPR155, GSDMA, GSG1, GSTO2, GTF2IP7, GTF2IRD2, GYG2P1, HCAR1, HELB, HERC2P4, HERC2P5, HERC2P8, HNRNPA1P54, HTN1, HTN3, HTRA4, HYPK,
IFT46, IFT81, INSL6, IZUMO1, IZUMO2, KB-1980E6.2, KCNE4, KCNG4, KCTD19, KIF6, KIR3DX1, KLHL33, LDHAL6CP, LHFPL5, LIN7C, LINC02210, LRMDA, LRP2BP, LRRC36, LRRC37BP1, LRRC57, LRRC74B, LYPD5, MARCKSL1P2, MARVELD2,
MAS1, MBD5, MCF2L2, MDM4, MGAT4C, MKRN9P, MOGAT3, MORN3, MPLKIP, MPV17L, MRPL42, MRPS17P1, MTCO1P25, MTCO3P21, MTHFD2P1, MTND4P30, MTO1, MYO15A, NEK8, NPAP1, NUGGC, NXNL2, ODF2L, OLA1P2, OLA1P3,
OR4A14P, OR7D2, ORC4, OTUD6A, PCBD2, PCDHA4, PCDHA9, PCDHB1, PCDHB13, PCDHGA6, PCDHGA8, PDE11A, PDE4C, PDHB, PDZD7, PGBD2, PGBD4, PHC3, PKD1L2, PLEKHD1, POLN, POU5F2, PPP5D1P, PRR19, PRSS27,
PRSS40A, PTGES3L, RGPD5, RILPL1, RO60, RP1-34L19.1, RP11-10O17.1, RP11-111M22.2, RP11-113D6.10, RP11-153M7.3, RP11-15G8.1, RP11-229P13.2, RP11-252A24.2, RP11-270M14.1, RP11-307A17.2, RP11-365F18.3, RP11-386I23.1, RP11-44D5.1, RP11-455G16.1, RP11-484L7.2, RP11-586D19.1, RP11-58E21.1, RP11-592N21.1, RP11-617J18.1, RP11-646I6.3,
RP11-749H20.3, RP11-74M13.4, RP11-77H9.1, RP11-848P1.9, RP5-1000K24.2, RPS6KA5, RUFY2, SACK1F, SCAI, SCRG1, SEC22A, SEC22B, SENP8, SEPTIN14, SFXN2, SLC14A2, SLC25A16, SLC25A45, SLC35E3, SLC36A2, SLC52A1, SPATA6L, SPINK9, SPRYD4, SRARP,
SSTR2, STPG1, STRC, SUZ12P1, TCAF2, TFAMP1, THAP5, TLCD2, TMEM105, TMEM116, TMEM145, TMEM182, TMEM192, TMEM213, TMEM239, TMEM68, TOGARAM2, TOR1AIP2, TPTE2P2, TRAPPC2, TRIM72, TRIM73, TSLIG3C, TSPAN10, UBXN2A,
USHBP1, VENTX, XKR9, XPNPEP3, YIPF4, YWHAQP5, ZBTB25, ZBTB8A, ZBTB8B, ZDHHC15, ZKSCAN3, ZNF101, ZNF26, ZNF280D, ZNF283, ZNF333, ZNF347, ZNF382, ZNF383, ZNF426, ZNF442, ZNF483, ZNF506, ZNF527, ZNF556,
ZNF562, ZNF566, ZNF568, ZNF626, ZNF665, ZNF674, ZNF677, ZNF684, ZNF70, ZNF713, ZNF716, ZNF726, ZNF774, ZNF791, ZNF793, ZNF8, ZNF814, ZNF829, ZNF835, ZNF844, ZNF850, ZNF891, ZNF969P, ZNF99

Gene set: THAP6 human tf ARCHS4 coexpression
